Relations of Homo sapiens NRGN in curated interaction databases, through Pathway Commons

NRGN interacts with CALM1 (BioGRID/HPRD) [PMID 10075657]; CALM2 (BioGRID/HPRD) [PMID 10075657]; CALM3 (BioGRID/HPRD) [PMID 10075657]; D2HGDH (BioGRID) [PMID 35831314]; EFCAB7 (IntAct/BioGRID) [PMID 28514442, 33961781]; EIF5 (IntAct/BioGRID) [PMID 21988832]; GLP1R (BioGRID) [PMID 23864651]; KLHL20 (IntAct/BioGRID) [PMID 26186194, 28514442]; MED9 (IntAct/BioGRID) [PMID 28514442]; NUDT6 (IntAct/BioGRID) [PMID 26186194, 28514442]; PRKCA (HPRD) [PMID 8080473]; PRKCB (HPRD) [PMID 8080473]; PRKCG (HPRD) [PMID 8080473]; RWDD2B (IntAct/BioGRID) [PMID 26186194, 28514442]; SNCA (BioGRID) [PMID 25446004]; TRIM62 (IntAct/BioGRID) [PMID 28514442, 33961781]; ZNF131 (BioGRID) [PMID 26841866]; ZRANB1 (BioGRID) [PMID 35944360].